Gene set: Factor XI deficiency congenital
Species: Homo sapiens
Database: Enrichr library Rare Diseases AutoRIF ARCHS4 Predictions
Set type: genes associated with a disease
Resource: https://amp.pharm.mssm.edu/geneshot/

Genes (200):
GCKR, HAO2, SLC22A1, PLGLB2, C6, SERPINA1, PROC, F7, CYP2D6, PIPOX, MST1, HPX, ACSM2B, NAT2, ITIH1, ABCB4, INHBC, PON1, SLC10A1, FETUB, CES1, SLC25A47, HPD, RP4-608O15.3, FCN3,
ALDH1L1, HPR, HAAO, AOX1, ADH6, AMBP, GLYAT, GLYCTK, ACOT12, HAO1, CYP2B6, APOH, FCN2, C5, MAOB, DMGDH, FTCD, HGFAC, ABCC6, C3P1, OIT3, CYP2A6, RP5-966M1.6, NR1I2, UGT1A3,
PLG, SLC27A2, SLC38A3, ABCB11, ABCG8, ALDH2, CYP2C8, CFHR3, IGFALS, RDH16, AMDHD1, MBL2, CFHR1, CFHR5, EHHADH, SLC22A7, GBP7, HABP2, CYP2E1, ORM1, SARDH, PCK1, DPYS, ACOX2, PAH,
UGT1A1, AGT, ITIH4, LRG1, BAAT, UROC1, ORM2, HNF4A, FMO3, APOC4-APOC2, UGT1A4, ADH1C, GYS2, SERPINA10, SLCO1B1, ACSM2A, TDO2, HRG, SERPING1, APOC1, GLYATL1, BHMT2, C8B, RBP4, CYP2C9,
AZGP1P1, AFM, ANG, PRODH2, CFH, GCGR, UGT2B15, KNG1, CFHR4, CPN1, C4B, CYP8B1, A1BG, HP, A1CF, GJB1, SEC16B, TF, C9, ACSM5, LPA, MTND4P20, MLXIPL, C4A, UGT2B4,
SERPIND1, CYP2C19, F13B, ADH4, HSD17B6, F2, ANGPTL3, ASGR2, MAT1A, CFB, RBP5, RGN, ADH1A, SERPINF2, UGT2B10, APOC4, EPHX1, FGL1, C3, TMT1A, SAA4, APOA5, CFI, ABCG5, ALB,
OTC, AGXT, ASGR1, C2, SERPINC1, CYP4F2, SLC27A5, F11, ARG1, CYP27A1, F9, CYP4A22, APOC2, C4BPA, G6PC1, SLC22A10, KLKB1, C8A, CPB2, AGXT2, SERPINA4, TFR2, FGB, APOF, APCS,
UGT2B7, FGA, HPN, AKR1C4, SLC28A1, VTN, CYP4A11, TMPRSS6, CFHR2, PCSK6, SLC2A2, ITIH3, MASP2, SDS, HGD, ADH1B, BHMT, PGLYRP2, ALDH4A1, FGG, APOC3, FMO5, CPN2, GNMT, TAT
